# Myofibromatosis

Organism: Rattus norvegicus
Source: Rat Genome Database disease ontology annotations
Evidence codes: ISO sequence orthology

A condition characterized by multiple formations of myofibromas (LEIOMYOMA).

Genes annotated directly (1):
- Pdgfrb (platelet derived growth factor receptor beta): ISO from ClinVar PMID:25741868

Further genes annotated to more specific terms (1):
Notch3

Identifier: DOID:9003564
Synonyms: Myofibromatoses
Parent terms: is a Fibrous Tissue Neoplasms
Child terms with annotated genes: infantile myofibromatosis (2)
